mitochondrial inner membrane
Candida tropicalis MYA-3404, Gene Ontology annotations

The inner, i.e. lumen-facing, lipid bilayer of the mitochondrial envelope. It is highly folded to form cristae.

Identifier: GO:0005743
Synonyms: inner mitochondrial membrane; inner mitochondrion membrane; mitochondrion inner membrane
Parent terms: is a organelle inner membrane; is a mitochondrial membrane
Child terms with annotated genes: inner mitochondrial membrane protein complex (4)
Aspect: cellular component
Evidence codes: IEA electronic annotation

Genes annotated directly: located in, IEA (9):
- COX6 (cytochrome c oxidase subunit VI)
- CTRG_03104 (uncharacterized protein)
- COX13 (cytochrome c oxidase subunit VIa)
- MCI4 (Mci4p)
- CTRG_05812 (uncharacterized protein)
- CTRG_04330 (uncharacterized protein)
- PET9 (ADP/ATP carrier protein)
- SCO1 (Cu-binding protein)
- CTRG_04402 (uncharacterized protein)

Further genes annotated to more specific terms (4):
- TIM23 (protein transporter)
- CTRG_03550 (uncharacterized protein)
- TIM44 (protein translocase subunit)
- TIM17 (protein transporter)
